# Synovial Cyst

Organism: Homo sapiens
Source: Harmonizome dataset DisGeNET Gene-Disease Associations
Set type: disease
Association: gene-disease associations curated from genetic association studies
Measurement: genetic association by data aggregation from genome-wide association and other genetic association studies

Genes (84):
- ABCA1 (ATP binding cassette subfamily A member 1)
- ANXA1 (annexin A1)
- ARHGAP4 (Rho GTPase activating protein 4)
- BDNF (brain derived neurotrophic factor)
- CALB2 (calbindin 2)
- CALCA (calcitonin related polypeptide alpha)
- CASP3 (caspase 3)
- CBS (cystathionine beta-synthase)
- CDK5 (cyclin dependent kinase 5)
- CEBPB (CCAAT enhancer binding protein beta)
- CGA (glycoprotein hormones, alpha polypeptide)
- CGB3 (chorionic gonadotropin subunit beta 3)
- CGB5 (chorionic gonadotropin subunit beta 5)
- CGB8 (chorionic gonadotropin subunit beta 8)
- CIC (capicua transcriptional repressor)
- COL11A2 (collagen type XI alpha 2 chain)
- CRYBB2 (crystallin beta B2)
- DBN1 (drebrin 1)
- EPHB2 (EPH receptor B2)
- ESR1 (estrogen receptor 1)
- GABPA (GA binding protein transcription factor subunit alpha)
- GDNF (glial cell derived neurotrophic factor)
- GJA1 (gap junction protein alpha 1)
- GNAT3 (G protein subunit alpha transducin 3)
- GPHN (gephyrin)
- GRIN2A (glutamate ionotropic receptor NMDA type subunit 2A)
- GRIN2B (glutamate ionotropic receptor NMDA type subunit 2B)
- GRM5 (glutamate metabotropic receptor 5)
- HCN1 (hyperpolarization activated cyclic nucleotide gated potassium channel 1)
- HCN2 (hyperpolarization activated cyclic nucleotide gated potassium and sodium channel 2)
- HSF1 (heat shock transcription factor 1)
- HSPA1A (heat shock protein family A (Hsp70) member 1A)
- HSPA1B (heat shock protein family A (Hsp70) member 1B)
- HSPA4 (heat shock protein family A (Hsp70) member 4)
- IDE (insulin degrading enzyme)
- KCNK10 (potassium two pore domain channel subfamily K member 10)
- KCNK13 (potassium two pore domain channel subfamily K member 13)
- KCNQ2 (potassium voltage-gated channel subfamily Q member 2)
- LOC102724560 (cystathionine beta-synthase like)
- MAPK1 (mitogen-activated protein kinase 1)
- MAPK3 (mitogen-activated protein kinase 3)
- MCF2L2 (MCF.2 cell line derived transforming sequence-like 2)
- MMP9 (matrix metallopeptidase 9)
- MPZ (myelin protein zero)
- MSC (musculin)
- MYD88 (MYD88 innate immune signal transduction adaptor)
- MYOC (myocilin)
- NES (nestin)
- NFE2L2 (NFE2 like bZIP transcription factor 2)
- NGF (nerve growth factor)
- NPR2 (natriuretic peptide receptor 2)
- NTF3 (neurotrophin 3)
- OPN4 (opsin 4)
- OPN5 (opsin 5)
- OPRM1 (opioid receptor mu 1)
- OPTN (optineurin)
- PARP1 (poly(ADP-ribose) polymerase 1)
- PHOX2B (paired like homeobox 2B)
- PLXNA2 (plexin A2)
- PMP22 (peripheral myelin protein 22)
- POU4F1 (POU class 4 homeobox 1)
- PRKCA (protein kinase C alpha)
- PRNP (prion protein (Kanno blood group))
- RCAN1 (regulator of calcineurin 1)
- RUNX2 (RUNX family transcription factor 2)
- SFRP2 (secreted frizzled related protein 2)
- SLC17A6 (solute carrier family 17 member 6)
- SLC25A37 (solute carrier family 25 member 37)
- SLC6A1 (solute carrier family 6 member 1)
- SLC6A11 (solute carrier family 6 member 11)
- SLC6A13 (solute carrier family 6 member 13)
- SMARCA4 (SWI/SNF related BAF chromatin remodeling complex subunit ATPase 4)
- SNCG (synuclein gamma)
- SYP (synaptophysin)
- TAC1 (tachykinin precursor 1)
- TET1 (tet methylcytosine dioxygenase 1)
- TH (tyrosine hydroxylase)
- THY1 (Thy-1 cell surface antigen)
- TLR4 (toll like receptor 4)
- TLX3 (T cell leukemia homeobox 3)
- TNF (tumor necrosis factor)
- TRAM1 (translocation associated membrane protein 1)
- TRPV1 (transient receptor potential cation channel subfamily V member 1)
- TSPO (translocator protein)

Link: https://www.disgenet.org/browser/0/1/0/C0085648
